GO term: lactate transport
Species: Mus musculus
Database: Gene Ontology annotations
Description: The directed movement of lactate into, out of or within a cell, or between cells, by means of some agent such as a transporter or pore. Lactate is 2-hydroxypropanoate, CH3-CHOH-COOH; L(+)-lactate is formed by anaerobic glycolysis in animal tissues, and DL-lactate is found in sour milk, molasses and certain fruit juices.
Identifier: GO:0015727
Parent terms: is a monocarboxylic acid transport; is a organic hydroxy compound transport
Child terms with annotated genes: lactate transmembrane transport (9)
Aspect: biological process
Evidence codes: IEA electronic annotation; ISO sequence orthology

Genes annotated directly (1):
- Slc5a8 (solute carrier family 5 (iodide transporter), member 8): involved in, IEA; ISO

Further genes annotated to more specific terms (8):
Acacb, Emb, Myc, Slc16a1, Slc16a3, Slc16a7, Slc25a12, Slc5a12
